GO term: signal peptidase activity
Species: Arabidopsis thaliana
Database: Gene Ontology annotations
Description: An endopeptidase that cleaves a hydrophobic, N-terminal signal or leader sequences from mitochondrial, secreted and periplasmic proteins.
Identifier: GO:0009003
Parent terms: is a endopeptidase activity
Aspect: molecular function
Evidence codes: IEA electronic annotation; ISS sequence or structural similarity

Genes annotated directly (1):
- MPPBETA (Insulinase (Peptidase family M16) protein): enables, IEA; ISS

Genes annotated directly: enables, IEA (5):
AT1G52600, AT3G15710, PLSP1, Plsp2A, TPP
